Organism: Mus musculus
Source: Gene Ontology annotations
Aspect: biological process
Evidence codes: IEA electronic annotation; ISO sequence orthology

Genes annotated directly (4):
- Calca (calcitonin/calcitonin-related polypeptide, alpha): involved in, ISO
- Calcr (calcitonin receptor): involved in, IEA; ISO
- Iapp (islet amyloid polypeptide): acts upstream of or within, ISO | involved in, IEA; ISO
- Ramp2 (receptor (calcitonin) activity modifying protein 2): acts upstream of or within, ISO | involved in, ISO

GO term: amylin receptor 2 signaling pathway
The series of molecular signals initiated by an extracellular amylin, or another ligand, combining with an amylin receptor 2 (AMY2), a G protein-coupled receptor complex, on the surface of the target cell. The AMY2 signaling pathway can also be initiated by adrenomedullin (AM/ADM).
Identifier: GO:0150060
Synonyms: AMY2 signaling pathway
Parent terms: is a amylin receptor signaling pathway
